Gene set: myocardial infarction
Species: Homo sapiens
Database: Enrichr library OMIM Expanded
Set type: genes associated with a disease
Resource: http://www.omim.org/downloads

Genes (93):
ADCY1, ADCY2, ADCY5, ADORA2A, ADRB2, AHR, AIP, AKAP13, APC, APOE, ARHGEF4, ARNT, AXIN2, BUB1, CAV1, CAV3, CCND1, CDK1, CDX2, CEBPA, CFH, CGA, CREB1, CREBBP, CRHR1,
CSNK2A1, CSNK2A2, CTBP1, CTNNB1, CXCR2, DRD1, DRD2, EGFR, EP300, ESR1, F7, FOS, FUS, GCLC, GCLM, GIPC1, GNAI2, GNAQ, GNAS, GTF2B, HDAC2, HMGA2, HNF1A, HNF1B, HNF4A,
HSP90AA1, IGF1R, IQGAP1, JAK1, JAK2, KPNA2, LGALS2, LHB, LHCGR, LRP8, LTA, MCI2, MEN1, MIAT, NCOR2, NFKB1, NHERF1, NR2F1, OLR1, OPRD1, PIK3R1, PLAG1, POU2F1, PPARA, PPP2CA,
PRKACA, PSMA6, PTGIR, PTK2, PTPN13, PTPRK, PTPRU, RELA, RGS18, SMAD1, STAT3, TFAP2A, THBD, THRA, TNFSF4, TSHB, TSHR, VIPR1
